# mmu-miR-7064-5p

Organism: Mus musculus
Source: DIANA-TarBase v9

Targets supported by HITS-CLIP (80):
Capzb, Pigt, Rab1a, Clptm1l, Slc25a25, Notch2, Scfd1, M6pr, Rab21, Micall1, Itgb3, Golt1b, Pcmtd2, Tbc1d10b, Tnrc6b, Kremen1, Il13, Prr14l, Slc6a8, Leprotl1, Kdm5c, Plekhf2, Npat, Hip1, Iffo2,
Fbrs, Arpc3, Mms22l, Lats2, Prpf8, Kmt2d, Smc1a, Alg11, Susd6, Gata3, Crk, Impa2, Eif1ad, Ubap2l, Col27a1, Pank3, Rreb1, Psme3, Sp1, Rplp0, Nucleolin, Rps5, Cdca4, Sdf4, Coro1b,
Ccdc6, Acsl3, Ecpas, Eya2, Wbp1l, Nup98, Topors, Aff4, Phf13, Bpnt2, Col17a1, Ggta1, Synj1, Rbms1, Mcl1, Casp8ap2, Sbf1, Chd8, H1f0, Cybc1, Vps54, Kpna4, Fem1b, Ddx6, Sf3b4,
Nucks1, Myc, Brd4, Chd4, Tmem40
